GO term: dITP diphosphatase activity
Species: Saccharomyces cerevisiae S288C
Database: Gene Ontology annotations
Description: Catalysis of the reaction: dITP + H2O = dIMP + H+ + diphosphate.
Identifier: GO:0035870
Synonyms: 2'-deoxyinosine-5'-triphosphate pyrophosphohydrolase activity; deoxyinosine triphosphate pyrophosphatase activity; dITP pyrophosphatase activity
Parent terms: is a nucleoside triphosphate diphosphatase activity
Aspect: molecular function
Evidence codes: IBA biological aspect of ancestor; IDA direct assay; IEA electronic annotation

Genes annotated directly (2):
- DUT1 (bifunctional dITP/dUTP diphosphatase): enables, IDA PMID:21548881
- HAM1 (nucleoside triphosphate pyrophosphohydrolase HAM1): enables, IDA PMID:17090528; IDA PMID:22531138; IBA; IEA
